Dejerine-Sottas syndrome
Homo sapiens, Human Protein Atlas

Genes (5):
PRX, MPZ, GJB1, PMP22, EGR2
